Gene list: LSP1
Species: Homo sapiens
Database: Enrichr library BioPlex 2017
Set type: proteins that physically interact with the named protein or belong to its complex
Resource: http://bioplex.hms.harvard.edu/

Genes (14):
ACTB, ACTBL2, BTRC, CAPN2, FBXW11, GSN, LIMA1, MYO1B, MYO1D, PLEKHG3, SCIN, TMOD1, TMOD2, ZMYM6
